microRNA set: RNASEK-C17orf49
Species: Homo sapiens
Database: miEAA, NPInter mature

microRNAs (13):
hsa-miR-3184-3p, hsa-miR-142-3p, hsa-miR-1271-3p, hsa-miR-182-3p, hsa-miR-423-5p, hsa-miR-186-3p, hsa-miR-151b, hsa-miR-96-5p, hsa-miR-378c, hsa-miR-151a-3p, hsa-miR-5590-3p, hsa-miR-4458, hsa-miR-4500
